Organism: Mus musculus
Source: miEAA, GO Annotations indirect mature

microRNAs (61):
- mmu-miR-105
- mmu-miR-1195
- mmu-miR-1199-5p
- mmu-miR-129-1-3p
- mmu-miR-129-2-3p
- mmu-miR-129-5p
- mmu-miR-150-5p
- mmu-miR-15a-5p
- mmu-miR-17-5p
- mmu-miR-1896
- mmu-miR-199a-5p
- mmu-miR-19b-3p
- mmu-miR-24-3p
- mmu-miR-290a-5p
- mmu-miR-291a-3p
- mmu-miR-292a-5p
- mmu-miR-294-3p
- mmu-miR-295-3p
- mmu-miR-301b-3p
- mmu-miR-302a-3p
- mmu-miR-302b-3p
- mmu-miR-302d-3p
- mmu-miR-3064-5p
- mmu-miR-3082-5p
- mmu-miR-3085-3p
- mmu-miR-3087-3p
- mmu-miR-3089-5p
- mmu-miR-30e-5p
- mmu-miR-3110-5p
- mmu-miR-324-3p
- mmu-miR-329-3p
- mmu-miR-335-3p
- mmu-miR-339-3p
- mmu-miR-3470a
- mmu-miR-34b-5p
- mmu-miR-3572-3p
- mmu-miR-362-3p
- mmu-miR-362-5p
- mmu-miR-363-5p
- mmu-miR-374c-5p
- mmu-miR-421-3p
- mmu-miR-425-5p
- mmu-miR-466d-5p
- mmu-miR-466f-3p
- mmu-miR-466i-3p
- mmu-miR-466i-5p
- mmu-miR-466k
- mmu-miR-466l-5p
- mmu-miR-466q
- mmu-miR-467f
- mmu-miR-5125
- mmu-miR-5127
- mmu-miR-5135
- mmu-miR-665-3p
- mmu-miR-669c-3p
- mmu-miR-692
- mmu-miR-7033-5p
- mmu-miR-706
- mmu-miR-804
- mmu-miR-878-5p
- mmu-miR-9-5p

microRNA set: neuropeptide binding (GO:0042923)
